GO term: regulation of protein localization to membrane
Species: Drosophila melanogaster
Database: Gene Ontology annotations
Description: Any process that modulates the frequency, rate or extent of protein localization to membrane.
Identifier: GO:1905475
Synonyms: regulation of protein localisation in membrane; regulation of protein localization in membrane
Parent terms: is a regulation of protein localization; is a regulation of cellular localization
Regulates: regulates protein localization to membrane
Child terms with annotated genes: regulation of neurotransmitter receptor localization to postsynaptic specialization membrane (1); regulation of protein localization to plasma membrane (10); regulation of receptor clustering (1); negative regulation of protein localization to membrane (2); positive regulation of protein localization to membrane (9)
Aspect: biological process
Evidence codes: IBA biological aspect of ancestor; IMP mutant phenotype

Genes annotated directly (3):
- dlp (dally-like): involved in, IBA
- dally (division abnormally delayed): involved in, IBA
- Nup154 (Nucleoporin 154kD): involved in, IMP (has end location nuclear envelope; has input Nup62) PMID:26341556

Further genes annotated to more specific terms (14):
- Akap200 (A kinase anchor protein 200)
- apn (apnoia)
- Apt1 (Acyl-protein thioesterase 1)
- CaMKII (Calcium/calmodulin-dependent protein kinase II)
- CG6567 (uncharacterized protein)
- Crag (Calmodulin-binding protein related to a Rab3 GDP/GTP exchange protein)
- Herc4 (HECT and RLD domain containing E3 ubiquitin ligase 4)
- Klp61F (Kinesin-like protein at 61F)
- Pak (p21-activated kinase)
- Rab11 (Rab11)
- Rab2 (Rab2)
- smo (smoothened)
- Stacl (Stac-like)
- Sumo (Small ubiquitin like modifier)
